GO term: nuclear body
Species: Candidozyma auris
Database: Gene Ontology annotations
Description: Membraneless organelle present in the nucleoplasm and usually visible by confocal microscopy.
Identifier: GO:0016604
Parent terms: is a intracellular membraneless organelle; part of nucleoplasm
Child terms with annotated genes: nuclear exosome focus (4)
Aspect: cellular component
Evidence codes: IEA electronic annotation

Genes annotated directly (2):
- B9J08_002253: located in, IEA
- B9J08_002337: located in, IEA

Further genes annotated to more specific terms (3):
- B9J08_001453
- B9J08_003876
- B9J08_003915
